Organism: Homo sapiens
Source: miEAA, HMDD precursor

microRNAs (15):
hsa-mir-140, hsa-mir-520f, hsa-mir-520d, hsa-mir-520a, hsa-mir-519c, hsa-mir-519e, hsa-mir-520g, hsa-mir-520e, hsa-mir-520b, hsa-mir-519a-2, hsa-mir-519b, hsa-mir-519d, hsa-mir-146a, hsa-mir-519a-1, hsa-mir-520h

microRNA set: Gout
